Disease: pheochromocytoma/paraganglioma syndrome 5
Species: Mus musculus
Database: Alliance of Genome Resources disease annotations
Description: A paraganglioma characterized by the development of neuroendocrine tumors, usually in adulthood that has material_basis_in heterozygous mutation in the SDHA gene on chromosome 5p15.
Identifier: DOID:0061220
Synonyms: Paragangliomas 5; PGL5; PPGL5
Parent terms: is a Hereditary Paraganglioma-Pheochromocytoma Syndromes
Evidence codes: IEA electronic annotation

Associated genes (1):
- Sdha (succinate dehydrogenase complex, subunit A, flavoprotein (Fp)): implicated via orthology, IEA based on SDHA (Hsa)
